L-cysteine-S-conjugate N-acetyltransferase activity
Macaca mulatta, Gene Ontology annotations

Catalysis of the reaction: S-substituted L-cysteine + acetyl-CoA = S-substituted N-acetyl-L-cysteine + CoA + H+.

Identifier: GO:0047198
Synonyms: cysteine-S-conjugate N-acetyltransferase activity
Parent terms: is a L-amino-acid N-acetyltransferase activity
Aspect: molecular function
Evidence codes: IEA electronic annotation

Genes annotated directly (1):
- NAT8 (N-acetyltransferase 8 (putative)): enables, IEA
